# left lung morphogenesis

Organism: Rattus norvegicus
Source: Gene Ontology annotations
Aspect: biological process
Evidence codes: ISO sequence orthology

The process in which anatomical structures of the left lung are generated and organized.

Genes annotated directly (3):
- Cfc1 (cryptic, EGF-CFC family member 1): acts upstream of or within, ISO
- Nodal (nodal growth differentiation factor): acts upstream of or within, ISO
- Pitx2 (paired-like homeodomain 2): acts upstream of or within, ISO

Identifier: GO:0060460
Parent terms: is a lung morphogenesis; part of left lung development
